microRNA set: plasma membrane selenite transport (GO:0097080)
Species: Homo sapiens
Database: miEAA, GO Annotations indirect mature

microRNAs (6):
hsa-miR-1260b hsa-miR-192-5p hsa-miR-215-5p hsa-miR-30c-1-3p hsa-miR-331-3p hsa-miR-488-3p
